# signal transduction by p53 class mediator

Organism: Canis lupus familiaris
Source: Gene Ontology annotations
Aspect: biological process
Evidence codes: IEA electronic annotation

An intracellular signaling process that is induced by the cell cycle regulator phosphoprotein p53 or an equivalent protein.

Genes annotated directly (1):
- CDKN1A (cyclin dependent kinase inhibitor 1A): involved in, IEA

Further genes annotated to more specific terms (38):
TP53BP2, E2F7, CASP2, MDM4, JMY, DYRK2, USP10, SESN2, CRADD, TFAP4, NDRG1, SP100, HIPK1, STK11, FHIT, MYBBP1A, FOXM1, CHEK2, RPS6KA6, AEN, PYCARD, TP63, PPP1R13B, EP300, TP53,
PDK2, BCL3, DDX5, BAG6, PMAIP1, RRP8, CDIP1, HIPK2, POU4F1, BATF, PHLDA3, PAXIP1, TMEM109

Identifier: GO:0072331
Parent terms: is a intracellular signal transduction
Child terms with annotated genes: DNA damage response, signal transduction by p53 class mediator (17); intrinsic apoptotic signaling pathway by p53 class mediator (23)
